Organism: Mus musculus
Source: Gene Ontology annotations
Aspect: biological process
Evidence codes: IDA direct assay; IEA electronic annotation; IMP mutant phenotype; ISO sequence orthology

Genes annotated directly (12):
- Avp (arginine vasopressin): involved in, ISO; IEA
- Mapk9 (mitogen-activated protein kinase 9): involved in, ISO
- Cd74 (CD74 antigen (invariant polypeptide of major histocompatibility complex, class II antigen-associated)): involved in, IEA; ISO
- Pla2g4a (phospholipase A2, group IVA (cytosolic, calcium-dependent)): involved in, ISO
- Avpr1a (arginine vasopressin receptor 1A): involved in, ISO; IEA
- Il1b (interleukin 1 beta): involved in, IEA; ISO
- Ptgs2 (prostaglandin-endoperoxide synthase 2): involved in, IMP PMID:21716255
- Edn2 (endothelin 2): acts upstream of, IDA PMID:9492062; ISO
- Pla2g3 (phospholipase A2, group III): involved in, IMP PMID:23624557; IEA; ISO
- Anxa1 (annexin A1): involved in, ISO
- Edn1 (endothelin 1): acts upstream of, ISO
- Plaa (phospholipase A2, activating protein): involved in, IMP PMID:28007986

GO term: positive regulation of prostaglandin biosynthetic process
Any process that activates or increases the frequency, rate or extent of the chemical reactions and pathways resulting in the formation of prostaglandin.
Identifier: GO:0031394
Synonyms: positive regulation of prostaglandin anabolism; positive regulation of prostaglandin biosynthesis; positive regulation of prostaglandin formation; positive regulation of prostaglandin synthesis; up regulation of prostaglandin biosynthetic process; up-regulation of prostaglandin biosynthetic process
Parent terms: is a regulation of prostaglandin biosynthetic process; is a positive regulation of unsaturated fatty acid biosynthetic process
Regulates: positively regulates prostaglandin biosynthetic process
